Influenza A virus (A/Chicken/Hong Kong/715.5/01 (H5N1)): curated Gene Ontology annotations
Source: UniProt-GOA
Evidence codes: ISS sequence or structural similarity

host cell cytoplasm (cellular component, GO:0030430)
- PA (Protein PA-X): located in, ISS

host cell mitochondrion (cellular component, GO:0033650)
- PB2 (Polymerase basic protein 2): located in, ISS

host cell nucleus (cellular component, GO:0042025)
- PB2: located in, ISS
- PA: located in, ISS
